# histone chaperone activity

Organism: Xenopus laevis
Source: Gene Ontology annotations
Aspect: molecular function
Evidence codes: IDA direct assay; IEA electronic annotation; ISS sequence or structural similarity

Binding to and carrying a histone or a histone complex to unload or deposit it as a nucleosome. The histone can be newly synthesized or result from nucleosome disassembly (either spontaneously, or by a histone chaperone).

Genes annotated directly (5):
- anp32e.L (acidic nuclear phosphoprotein 32 family member E L homeolog): enables, ISS
- prdm12.L (PR domain containing 12 L homeolog): enables, IDA PMID:26005867; IEA
- prdm12.S (PR domain containing 12 S homeolog): enables, IEA
- spty2d1.S (SPT2 chromatin protein domain containing 1 S homeolog): enables, ISS
- vps72.L (vacuolar protein sorting 72 homolog L homeolog): enables, ISS

Further genes annotated to more specific terms (2):
nap1l1.L, nap1l1.S

Identifier: GO:0140713
Synonyms: histone carrier activity
Parent terms: is a protein carrier activity
Child terms with annotated genes: H2A-H2B histone complex chaperone activity (2)
